GO0055093 response to hyperoxia
Homo sapiens, miEAA, miRWalk GO mature

microRNAs (65):
- hsa-let-7a-5p
- hsa-let-7f-5p
- hsa-miR-106a-5p
- hsa-miR-106b-5p
- hsa-miR-10b-5p
- hsa-miR-1229-3p
- hsa-miR-124-3p
- hsa-miR-125a-5p
- hsa-miR-1260b
- hsa-miR-132-3p
- hsa-miR-138-5p
- hsa-miR-143-3p
- hsa-miR-145-5p
- hsa-miR-146a-5p
- hsa-miR-146b-5p
- hsa-miR-155-5p
- hsa-miR-16-5p
- hsa-miR-17-5p
- hsa-miR-181b-5p
- hsa-miR-182-5p
- hsa-miR-186-5p
- hsa-miR-204-5p
- hsa-miR-208a-3p
- hsa-miR-208b-3p
- hsa-miR-20a-5p
- hsa-miR-20b-5p
- hsa-miR-21-5p
- hsa-miR-221-3p
- hsa-miR-28-5p
- hsa-miR-298
- hsa-miR-299-5p
- hsa-miR-301a-3p
- hsa-miR-302a-3p
- hsa-miR-30a-5p
- hsa-miR-30b-5p
- hsa-miR-30c-5p
- hsa-miR-335-5p
- hsa-miR-338-3p
- hsa-miR-345-5p
- hsa-miR-346
- hsa-miR-363-3p
- hsa-miR-372-3p
- hsa-miR-423-3p
- hsa-miR-451a
- hsa-miR-503-5p
- hsa-miR-505-5p
- hsa-miR-515-3p
- hsa-miR-519a-3p
- hsa-miR-519b-3p
- hsa-miR-519c-3p
- hsa-miR-519d-3p
- hsa-miR-519e-3p
- hsa-miR-520a-3p
- hsa-miR-520b-3p
- hsa-miR-520h
- hsa-miR-572
- hsa-miR-639
- hsa-miR-654-3p
- hsa-miR-657
- hsa-miR-92a-3p
- hsa-miR-93-5p
- hsa-miR-942-5p
- hsa-miR-96-5p
- hsa-miR-98-5p
- hsa-miR-99a-5p
